Disease: Crigler-Najjar syndrome
Species: Caenorhabditis elegans
Database: Alliance of Genome Resources disease annotations
Description: A bilirubin metabolic disorder that involves a build up of bilirubin as bilirubin is not being broken down as a result of a lack or deficiency of the enzyme uridine diphosphate glycosyltransferase (UGT).
Identifier: DOID:3803
Synonyms: bilirubin UDP glucuronyl transferase deficiency; Crigler Najar Syndrome; Crigler-Najjar syndrome, type I; Familial Nonhemolytic Unconjugated Hyperbilirubinemia; Hereditary Unconjugated Hyperbilirubinemia
Parent terms: is a syndrome; is a bilirubin metabolic disorder; is a Hereditary Hyperbilirubinemia
Evidence codes: IEA electronic annotation

Associated genes (37):
- ugt-32 (glucuronosyltransferase): implicated via orthology, IEA based on Ugt1a1 (Rno)
- ugt-13 (glucuronosyltransferase): implicated via orthology, IEA based on Ugt1a1 (Rno)
- ugt-21 (UDP-glucuronosyltransferase): implicated via orthology, IEA based on Ugt1a1 (Rno)
- ugt-22 (UDP-glucuronosyltransferase): implicated via orthology, IEA based on Ugt1a1 (Rno)
- ugt-34 (glucuronosyltransferase): implicated via orthology, IEA based on Ugt1a1 (Rno)
- ugt-66 (UDP-glucuronosyltransferase): implicated via orthology, IEA based on Ugt1a1 (Rno)
- ugt-25 (UDP-glucuronosyltransferase): implicated via orthology, IEA based on Ugt1a1 (Rno)
- ugt-16 (UDP-glucuronosyltransferase): implicated via orthology, IEA based on Ugt1a1 (Rno)
- ugt-67 (glucuronosyltransferase): implicated via orthology, IEA based on Ugt1a1 (Rno)
- ugt-10 (glucuronosyltransferase): implicated via orthology, IEA based on Ugt1a1 (Rno)
- ugt-18 (UDP-glucuronosyltransferase): implicated via orthology, IEA based on Ugt1a1 (Rno)
- ugt-15 (UDP-glucuronosyltransferase): implicated via orthology, IEA based on Ugt1a1 (Rno)
- ugt-48 (Putative UDP-glucuronosyltransferase ugt-48): implicated via orthology, IEA based on Ugt1a1 (Rno)
- ugt-42 (glucuronosyltransferase): implicated via orthology, IEA based on UGT1A1 (Hsa)
- ugt-20 (glucuronosyltransferase): implicated via orthology, IEA based on Ugt1a1 (Rno)
- ugt-23 (UDP-glucuronosyltransferase): implicated via orthology, IEA based on Ugt1a1 (Rno)
- ugt-26 (UDP-glucuronosyltransferase): implicated via orthology, IEA based on Ugt1a1 (Rno)
- ugt-46 (Putative UDP-glucuronosyltransferase ugt-46;glucuronosyltransferase): implicated via orthology, IEA based on Ugt1a1 (Rno)
- ugt-45 (glucuronosyltransferase): implicated via orthology, IEA based on Ugt1a1 (Rno)
- ugt-7 (glucuronosyltransferase): implicated via orthology, IEA based on Ugt1a1 (Rno)
- ugt-8 (glucuronosyltransferase): implicated via orthology, IEA based on Ugt1a1 (Rno)
- ugt-37 (glucuronosyltransferase): implicated via orthology, IEA based on UGT1A1 (Hsa)
- ugt-40 (glucuronosyltransferase): implicated via orthology, IEA based on UGT1A1 (Hsa)
- ugt-62 (UDP-glucuronosyltransferase): implicated via orthology, IEA based on UGT1A1 (Hsa), Ugt1a1 (Rno); IEA based on UGT1A1 (Hsa)
- ugt-61 (UDP-glucuronosyltransferase): implicated via orthology, IEA based on UGT1A1 (Hsa), Ugt1a1 (Rno); IEA based on UGT1A1 (Hsa)
- ugt-27 (UDP-glucuronosyltransferase): implicated via orthology, IEA based on Ugt1a1 (Rno)
- ugt-19 (glucuronosyltransferase): implicated via orthology, IEA based on Ugt1a1 (Rno)
- ugt-39 (glucuronosyltransferase): implicated via orthology, IEA based on UGT1A1 (Hsa)
- ugt-17 (glucuronosyltransferase): implicated via orthology, IEA based on Ugt1a1 (Rno)
- ugt-12 (glucuronosyltransferase): implicated via orthology, IEA based on Ugt1a1 (Rno)
- ugt-41 (glucuronosyltransferase): implicated via orthology, IEA based on UGT1A1 (Hsa)
- ugt-44 (glucuronosyltransferase): implicated via orthology, IEA based on Ugt1a1 (Rno)
- ugt-50 (Putative UDP-glucuronosyltransferase ugt-50;UDP-glucuronosyltransferase;glucuronosyltransferase): implicated via orthology, IEA based on Ugt1a1 (Rno)
- ugt-52 (glucuronosyltransferase): implicated via orthology, IEA based on UGT1A1 (Hsa)
- ugt-29 (glucuronosyltransferase): implicated via orthology, IEA based on Ugt1a1 (Rno)
- ugt-49 (UDP-glucuronosyltransferase): implicated via orthology, IEA based on Ugt1a1 (Rno)
- ugt-47 (Putative UDP-glucuronosyltransferase ugt-47): implicated via orthology, IEA based on Ugt1a1 (Rno)
